Organism: Homo sapiens
Source: Enrichr library DepMap CRISPR GeneDependency CellLines 2023
Set type: genes whose CRISPR knockout reduces the fitness of a cancer cell line
Resource: https://depmap.org/

Genes (298):
FLCN, FOXO3, PEF1, ADAT3, PNISR, RAB7A, C1D, GOLGA8N, MANF, NSRP1, OR4N2, MBTPS2, TYRO3, SSBP3, CCDC43, FOSL1, MCMBP, ADAT2, RPRD1B, DOCK5, UBE2H, NRDC, SCYL1, POLR3D, RMND5A,
ZNF273, PIGH, LCE3A, CYB5B, RASGRP2, LZTR1, RBM10, ZCCHC7, DPM3, UFM1, RHPN1, NAF1, SCNM1, GPATCH1, LLPH, CTAGE9, ERBB2, RHOA, AIFM3, ARHGEF7, SLC35B2, ACACA, THAP5, HEATR6, RFC1,
PTDSS1, POC1A, MARCHF5, UBA5, PTPN1, GGNBP2, PTBP1, DCTN1, HSD17B12, PPARGC1B, POLR2M, E2F1, KIF22, CEPT1, SLC25A38, WDR26, NASP, KRTAP5-1, MLX, CLEC18B, MT2A, GOLGA7, RTTN, EDF1, SNAP29,
HSF1, SINHCAF, GATAD2A, CUL2, C3orf38, BMF, PSMG1, COG4, ARHGAP11A, TENT4B, LENG1, ARMC10, RAB10, CDK5RAP3, EAF1, ATP6V0E1, DPM2, SLC33A1, FAM50A, ASH2L, DDN, STN1, SERINC4, KDM8, PRDM10,
MAEA, PTTG1, SCAND1, MIOS, FERMT2, VOPP1, KRTAP5-3, USP32, VTI1B, SPTSSA, CDK6, COIL, GMNN, YPEL3, ATXN7L3, LENG8, SETDB1, TWF1, CASC3, GOLGA8M, RRAGA, CTC1, UBB, VPS45, RGP1,
LGALS9B, VEZT, TBL1XR1, AQP7, VPS39, PDS5A, STAG2, ACSL3, UFC1, RRAGC, ZC3H13, METTL15, CRYGD, LAMTOR4, FASN, DHX35, ATXN10, TEFM, CNOT9, KLF5, CTNNA1, PAQR6, YAP1, TMEM230, POLR1G,
C18ORF21, RRP36, PDCD5, STX4, TAF1D, TBC1D28, RBSN, TRIM61, MARK2, GOLGA8R, ZNF322, SIGLEC11, POM121, XRCC2, RANBP3, NSMCE1, GJA3, BRMS1, SREBF1, PDS5B, PIK3CA, PNKP, JUNB, ZNF593, TACC3,
KNTC1, EGLN1, ZNF658, GP1BB, MRE11, JUN, GAB1, EPOP, NXT1, SLMAP, CPAMD8, SUZ12, SAP130, TSEN34, CCNC, PARL, RAB6A, EGFR, P2RY6, CLTCL1, NCOA4, TNPO1, LGALS9, ERBB3, NME2,
HIC2, LSM14A, TLN1, KLF7, RCOR1, SPAG5, SDF2L1, BRD2, CXXC1, TPPP, GOLGA6L6, PTK2, PBX2, POLQ, TUBB4B, BBLN, SUGP2, MPPE1, TOX4, HNRNPA1, DPY30, EFR3A, PTP4A2, PDCD6, CA5A,
SDHAF2, PRODH, ODR4, PXN, SCG5, CACNB3, VPS36, HAPSTR1, SLC25A5, KRTAP10-9, FAF2, ICE2, OST4, SLC3A2, CD2BP2, TUBE1, NCKAP1, TEAD3, UFL1, PC, MUC20, TRIM28, KIF18B, SNRNP48, DPY19L2,
ILK, PCNX3, USP18, JMJD6, RNF123, VPREB1, ARID2, PKN2, LCN6, HNRNPA0, CSDE1, PKN3, HSPA13, TOR2A, NDE1, GTF3C6, ALX3, HJV, RARS2, DNLZ, OR1E2, LST1, DNAJB6, VPS4A, ANKRD49,
RANBP1, STAMBP, DICER1, GLMN, PDCL3, TNFSF10, LSM12, ZNF217, TFAP4, USE1, DPPA5, SEPTIN5, TRAF2, VPS16, RELA, YPEL1, ZDHHC11, LRRC37B, TEN1, TPRKB, FAM120A, NUTM2A, POT1

Gene set: HSC-5
